GO term: structural constituent of cytoskeleton
Species: Rattus norvegicus
Database: Gene Ontology annotations
Description: The action of a molecule that contributes to the structural integrity of a cytoskeletal structure.
Identifier: GO:0005200
Parent terms: is a structural molecule activity
Child terms with annotated genes: structural constituent of presynaptic actin cytoskeleton (1); structural constituent of postsynaptic actin cytoskeleton (9); structural constituent of postsynaptic intermediate filament cytoskeleton (3)
Aspect: molecular function
Evidence codes: IBA biological aspect of ancestor; IDA direct assay; IEA electronic annotation; IMP mutant phenotype; ISO sequence orthology; ISS sequence or structural similarity; NAS non-traceable author statement; TAS traceable author statement

Genes annotated directly (25):
- Krt9 (keratin 9): enables, NAS PMID:11071770
- Tubb6 (tubulin, beta 6 class V): enables, NAS PMID:12234689; IEA; IBA; ISO
- Vim (vimentin): enables, ISS; IBA; ISO
- Plec (plectin): enables, IMP PMID:12095991; IBA
- Krt76 (keratin 76): enables, TAS PMID:15085952
- Lmna (lamin A/C): enables, IBA; ISO
- Nefh (neurofilament heavy chain): enables, IDA PMID:11034913; ISO
- Lmnb2 (lamin B2): enables, IBA; ISO
- Krt17 (keratin 17): enables, TAS PMID:15085952
- Krt15 (keratin 15): enables, TAS PMID:15085952
- Tubb5 (tubulin, beta 5 class I): enables, NAS PMID:12234689; IEA; IBA; ISO
- Krt83 (keratin 83): enables, TAS PMID:15085952
- Krt24 (keratin 24): enables, TAS PMID:15085952
- Gfap (glial fibrillary acidic protein): enables, IDA PMID:11796520; IBA; IEA; ISO
- Tubb3 (tubulin, beta 3 class III): enables, NAS PMID:12234689; IEA; ISS; IBA; 1 more
- Tuba1b (tubulin, alpha 1B): enables, IEA; ISS; IBA; ISO
- Krt39 (keratin 39): enables, TAS PMID:15085952
- Tubb4a (tubulin, beta 4A class IVa): enables, NAS PMID:12234689; IEA; IBA; ISO
- Tubb1 (tubulin, beta 1 class VI): enables, IEA; IBA; ISO
- Tubb4b (tubulin, beta 4B class IVb): enables, NAS PMID:12234689; IEA; IBA; ISO
- Krt81 (keratin 81): enables, TAS PMID:15085952
- Sptbn2 (spectrin, beta, non-erythrocytic 2): enables, TAS PMID:9704016; IEA
- Add2 (adducin 2): enables, NAS PMID:8543181; ISO
- Synm (synemin): enables, IEA; IBA; ISO
- Ank2 (ankyrin 2): enables, IDA PMID:16687515

Genes annotated directly: enables, IEA (7):
- Cylc1 (cylicin 1)
- Cylc2 (cylicin 2)
- Sptb (spectrin, beta, erythrocytic)
- Sptbn4 (spectrin, beta, non-erythrocytic 4)
- Tln1 (talin 1)
- Tln2 (talin 2)
- Tubal3 (tubulin, alpha-like 3)

Genes annotated directly: enables, ISO (16):
Actg1 Actg1l1 Actn4 Actr2 Actr3 Add1 Ank3 Arpc2 Arpc4 Arpc5 Epb41 Krt14 Krt16 Loricrin Myl9 Tnnt2

Genes annotated directly: enables, IEA; ISO (6):
Add3 Arpc1b Arpc3 Crocc Nefl Sptbn1

Genes annotated directly: enables, IBA (17):
Acta1 Acta2 Actc1 Actg2 Actl11 Actl9 Actl9b Actr10 Actrt1 Actrt3 Des Efcc1 Epb41l2 Lmnb1 Nefm Prph Tube1

Genes annotated directly: enables, IEA; IBA (10):
Tubb2a, Tuba1c, Tubd1, Tubb2b, Tuba8, Tuba3a, Tuba3b, Tuba1a-ps1, Tuba1a, Tuba4a

Further genes annotated to more specific terms (8):
- Camk2b (calcium/calmodulin-dependent protein kinase II beta)
- LOC102552318 (actin-like)
- Ina (internexin neuronal intermediate filament protein, alpha)
- Actbl2 (actin, beta-like 2)
- Pls3 (plastin 3)
- Actb (actin, beta)
- Dbnl (drebrin-like)
- Actn2 (actinin alpha 2)
